Organism: Mus musculus
Source: miEAA, GO Annotations indirect mature

microRNAs (64):
- mmu-let-7b-5p
- mmu-let-7d-5p
- mmu-miR-1195
- mmu-miR-124-3p
- mmu-miR-128-3p
- mmu-miR-129-5p
- mmu-miR-136-5p
- mmu-miR-139-5p
- mmu-miR-148a-3p
- mmu-miR-148b-3p
- mmu-miR-149-5p
- mmu-miR-152-3p
- mmu-miR-15a-5p
- mmu-miR-17-5p
- mmu-miR-181a-5p
- mmu-miR-1843b-5p
- mmu-miR-1894-3p
- mmu-miR-1894-5p
- mmu-miR-1960
- mmu-miR-19b-3p
- mmu-miR-24-3p
- mmu-miR-26a-5p
- mmu-miR-297a-5p
- mmu-miR-301b-3p
- mmu-miR-3072-3p
- mmu-miR-3082-5p
- mmu-miR-3089-5p
- mmu-miR-30e-5p
- mmu-miR-3108-5p
- mmu-miR-324-3p
- mmu-miR-325-3p
- mmu-miR-329-3p
- mmu-miR-340-5p
- mmu-miR-34b-5p
- mmu-miR-362-3p
- mmu-miR-362-5p
- mmu-miR-375-3p
- mmu-miR-382-5p
- mmu-miR-425-5p
- mmu-miR-452-5p
- mmu-miR-466d-5p
- mmu-miR-466f-3p
- mmu-miR-466i-3p
- mmu-miR-466i-5p
- mmu-miR-466k
- mmu-miR-466l-5p
- mmu-miR-466q
- mmu-miR-467f
- mmu-miR-5101
- mmu-miR-5135
- mmu-miR-539-5p
- mmu-miR-541-5p
- mmu-miR-665-3p
- mmu-miR-669b-5p
- mmu-miR-669c-3p
- mmu-miR-677-5p
- mmu-miR-7018-3p
- mmu-miR-7023-3p
- mmu-miR-7068-3p
- mmu-miR-759
- mmu-miR-764-3p
- mmu-miR-7b-5p
- mmu-miR-804
- mmu-miR-9-5p

microRNA set: regulation of postsynaptic neurotransmitter receptor internalization (GO:0099149)
